Gene set: PMC7471874 F11
Species: Homo sapiens
Database: Enrichr library PFOCR Pathways 2023
Study: PMC7471874
Set type: genes read from a pathway figure of a published paper
Resource: https://pfocr.wikipathways.org/

Genes (9):
ECSIT, JUN, MAK, MYD88, NLK, TAB1, TAB2, TOLLIP, TRAF6
